Phenotype: abnormal retina rod cell inner segment morphology
Species: Mus musculus
Database: Mouse Genome Informatics, Mammalian Phenotype annotations of single-gene genotypes
Description: any structural anomaly of the retinal rod cell region which contains the machinery of the cell (mitochondria, golgi, endoplasmic reticulum, etc) and where opsin molecules are assembled and passed to be part of the outer segment region
Identifier: MP:0008455
Synonyms: abnormal retinal rod cell inner segment morphology
Parent terms: is a abnormal retina rod cell morphology; is a abnormal photoreceptor inner segment morphology

Genes whose perturbation gives this phenotype (5):
- Impg2 (interphotoreceptor matrix proteoglycan 2): Impg2<em1Xjz>/Impg2<em1Xjz> PMID:32242237
- Cln8 (CLN8 transmembrane ER and ERGIC protein): Cln8<mnd>/Cln8<mnd> PMID:8282051
- rd22: rd22/rd22
- C1qtnf5 (C1q and tumor necrosis factor related protein 5): C1qtnf5<tm1.1Itl>/C1qtnf5<+> PMID:21349921
- Pank2 (pantothenate kinase 2): Pank2<tm1Jgt>/Pank2<tm1Jgt> PMID:15525657
